Organism: Homo sapiens
Source: miEAA, NPInter mature

microRNAs (7):
hsa-miR-668-3p, hsa-miR-200c-3p, hsa-miR-4306, hsa-miR-185-3p, hsa-miR-369-3p, hsa-miR-186-3p, hsa-miR-452-3p

microRNA set: CASC5
